# positive regulation of pseudopodium assembly

Organism: Danio rerio
Source: Gene Ontology annotations
Aspect: biological process
Evidence codes: IBA biological aspect of ancestor

Any process that activates or increases the frequency, rate or extent of the assembly of pseudopodia.

Genes annotated directly (3):
- cdc42ep1b (CDC42 effector protein 1b): involved in, IBA
- cdc42ep4b (CDC42 effector protein 4b): involved in, IBA
- cdc42ep5 (CDC42 effector protein 5): involved in, IBA

Identifier: GO:0031274
Parent terms: is a regulation of pseudopodium assembly; is a positive regulation of plasma membrane bounded cell projection assembly
Regulates: positively regulates pseudopodium assembly
